Organism: Homo sapiens
Source: Probes & Drugs

Targets (5):
- CTNNB1 (catenin beta 1): cellular pActivity 5.41
- REP: biochemical pActivity 6.62
- SLCO1B1 (solute carrier organic anion transporter family member 1B1): cellular pActivity 5.69
- SLCO1B3 (solute carrier organic anion transporter family member 1B3): cellular pActivity 5.48
- TCF4 (transcription factor 4): cellular pActivity 5.41

Compound: SALINOMYCIN
